Organism: Homo sapiens
Source: Harmonizome dataset DisGeNET Gene-Phenotype Associations
Set type: phenotype
Association: gene-phenotype associations curated from genetic association studies
Measurement: genetic association by data aggregation from genome-wide association and other genetic association studies

Genes (7):
- ALB (albumin)
- CCL2 (C-C motif chemokine ligand 2)
- CXCR3 (C-X-C motif chemokine receptor 3)
- GATA3 (GATA binding protein 3)
- HLA-DQA1 (major histocompatibility complex, class II, DQ alpha 1)
- HLA-DQB1 (major histocompatibility complex, class II, DQ beta 1)
- IL17A (interleukin 17A)

Gene list: Delayed Hypersensitivity
Link: https://www.disgenet.org/browser/0/1/0/C0020522
